Organism: Rattus norvegicus
Source: Rat Genome Database disease ontology annotations
Evidence codes: IDA direct assay; IEP expression pattern; ISO sequence orthology

Genes annotated directly (7):
- Il10 (interleukin 10): treatment, IDA PMID:24055715
- Il23a (interleukin 23 subunit alpha): ISO PMID:28356392
- Mbl2 (mannose binding lectin 2): severity, ISO PMID:26745156
- Nos2 (nitric oxide synthase 2): treatment, ISO PMID:10072717
- Pcna (proliferating cell nuclear antigen): IEP PMID:12435130
- Pik3cg (phosphatidylinositol-4,5-bisphosphate 3-kinase, catalytic subunit gamma): ISO PMID:29666415 | disease progression, ISO PMID:29666415
- RT1-Db1 (RT1 class II, locus Db1): susceptibility, ISO PMID:19811437

Disease: Chagas Cardiomyopathy
A disease of the CARDIAC MUSCLE developed subsequent to the initial protozoan infection by TRYPANOSOMA CRUZI. After infection, less than 10% develop acute illness such as MYOCARDITIS (mostly in children). The disease then enters a latent phase without clinical symptoms until about 20 years later. Myocardial symptoms of advanced CHAGAS DISEASE include conduction defects (HEART BLOCK) and CARDIOMEGALY.
Identifier: DOID:9004422
Synonyms: Cardiovascular Trypanosomiasis; Myocarditis, Chagas
Parent terms: is a cardiomyopathy; is a Chagas disease
